# Oral Dyskinesia

Organism: Homo sapiens
Source: DisGeNET, curated associations
Class: Disease or Syndrome

Associated genes (6):
- CP (ceruloplasmin): score 0.30; CTD; 1 papers
- DRD2 (dopamine receptor D2): score 0.30; CTD; 1 papers
- HTR2A (5-hydroxytryptamine receptor 2A): score 0.30; CTD; 1 papers
- OPRM1 (opioid receptor mu 1): score 0.30; CTD; 1 papers
- PDYN (prodynorphin): score 0.30; CTD; 1 papers
- PPP1R1B (protein phosphatase 1 regulatory inhibitor subunit 1B): score 0.30; CTD; 1 papers

UMLS: C0454606
